Vasodilation (GO:0042311)
Homo sapiens, Enrichr library GO Biological Process 2026

Set type: genes annotated to a Gene Ontology biological process
Resource: http://www.geneontology.org/

Genes (25):
- ADORA2B (adenosine A2b receptor)
- ADRB1 (adrenoceptor beta 1)
- ADRB2 (adrenoceptor beta 2)
- ADRB3 (adrenoceptor beta 3)
- AGTR2 (angiotensin II receptor type 2)
- BDKRB2 (bradykinin receptor B2)
- CALCA (calcitonin related polypeptide alpha)
- CPS1 (carbamoyl-phosphate synthase 1)
- F2RL1 (F2R like trypsin receptor 1)
- GAB1 (GRB2 associated binding protein 1)
- GPER1 (G protein-coupled estrogen receptor 1)
- INS (insulin)
- KCNMA1 (potassium calcium-activated channel subfamily M alpha 1)
- KLF2 (KLF transcription factor 2)
- KNG1 (kininogen 1)
- NOS1 (nitric oxide synthase 1)
- NOS3 (nitric oxide synthase 3)
- PECAM1 (platelet and endothelial cell adhesion molecule 1)
- PRKG1 (protein kinase cGMP-dependent 1)
- PTPN11 (protein tyrosine phosphatase non-receptor type 11)
- S100A1 (S100 calcium binding protein A1)
- SCARB1 (scavenger receptor class B member 1)
- SOD1 (superoxide dismutase 1)
- SOD2 (superoxide dismutase 2)
- SRC (SRC proto-oncogene, non-receptor tyrosine kinase)
